Human cytomegalovirus infection
Rattus norvegicus, miEAA, KEGG mature

microRNAs (47):
- rno-miR-24-3p
- rno-miR-181a-5p
- rno-miR-133a-5p
- rno-miR-7a-5p
- rno-miR-133a-3p
- rno-miR-290
- rno-miR-146a-5p
- rno-miR-29b-3p
- rno-miR-18a-5p
- rno-miR-150-5p
- rno-miR-190a-5p
- rno-miR-181d-3p
- rno-miR-384-5p
- rno-let-7i-5p
- rno-miR-30b-5p
- rno-miR-200a-3p
- rno-let-7a-5p
- rno-miR-93-5p
- rno-miR-499-5p
- rno-miR-1-3p
- rno-miR-338-3p
- rno-miR-350
- rno-miR-98-5p
- rno-miR-34a-3p
- rno-miR-30c-5p
- rno-miR-30c-1-3p
- rno-miR-30e-5p
- rno-miR-30a-5p
- rno-miR-199a-5p
- rno-miR-203a-3p
- rno-miR-19b-3p
- rno-miR-17-5p
- rno-miR-124-3p
- rno-miR-141-3p
- rno-miR-21-5p
- rno-miR-26b-5p
- rno-miR-363-3p
- rno-miR-9a-5p
- rno-miR-29a-3p
- rno-miR-145-5p
- rno-miR-34a-5p
- rno-miR-322-5p
- rno-miR-16-5p
- rno-miR-27b-3p
- rno-miR-106b-5p
- rno-miR-129-5p
- rno-miR-7b
